Relations of Homo sapiens DCLRE1C in MSigDB transcription factor motif sets, through Pathway Commons

DCLRE1C has its expression controlled by ELK1; ETV4; ETV7; MYOD1.